Organism: Mus musculus
Source: MSigDB 2026.2.Mm, GO biological process

Members (124):
Acadvl, Pank2, Ins2, Mir199a-2, Angptl4, Pdk4, Lonp2, Mtor, Pdk3, Edn2, Anxa1, Nme1, Gk, Pdk1, Gip, Apoa4, Abcb11, Apoc2, Abcd2, Fmo2, Ankrd26, Trib3, Rgn, Irs1, Cav1,
Agt, Ppara, Twist1, Edn1, Cnr1, Apoc3, Eif6, Snca, Eif2ak3, Sirt2, Cd74, Appl2, Insig1, Trex1, Pdpr, Nfe2l1, Nr1h2, Etfbkmt, Brca1, Plin5, Hnf4a, Prkag2, Ppargc1a, Sox9, Irs2,
Tysnd1, Sirt1, Fmo1, Ins1, Pdk2, Bckdk, Acadl, Cop1, Dcaf5, Abcd1, Dgat2, Nr1h3, Mtln, Cyp7a1, Mlycd, Avpr1a, Plin3, Apoc1, Ubr4, Fabp1, Obp2a, Avp, Acacb, Scap, Srebf1,
Mid1ip1, Gpihbp1, Erfe, Tpk1, Pla2g3, Slc22a13, Plaa, Kif12, Ceacam1, Ppard, Acsl4, Fabp5, Ptgs2, Slc45a3, Kat2b, Pdp1, Pibf1, Ghsr, Insig2, Wdtc1, Klhl25, Elovl5, Mapk9, Fmo4, Ncor1,
Erlin2, Mfsd2a, Mir214, Nme2, Erlin1, Akt2, Fabp3, Acsl5, Apoa5, Pla2g4a, Akt1, Il1b, Mlxipl, Lpgat1, C1qtnf2, Pparg, Dgat1, Nucb2, Ceacam2, Cpt1a, Gdf15, Sirt4, Adipoq, Pgk1

Gene set: GOBP_REGULATION_OF_FATTY_ACID_METABOLIC_PROCESS
regulation of fatty acid metabolic process
Exact source: GO:0019217
